mmu-miR-6952-3p
Mus musculus, DIANA-TarBase v9

Targets supported by HITS-CLIP (2):
Actr1a, Hmgcs1
